# wound healing involved in inflammatory response

Organism: Canis lupus familiaris
Source: Gene Ontology annotations
Aspect: biological process
Evidence codes: IEA electronic annotation

The series of events that restore integrity to damaged tissue that contribute to an inflammatory response.

Genes annotated directly (2):
- TLR4 (toll like receptor 4): involved in, IEA
- HMOX1 (heme oxygenase 1): involved in, IEA

Further genes annotated to more specific terms (2):
F2R, HIF1A

Identifier: GO:0002246
Parent terms: is a wound healing; part of inflammatory response to wounding
Child terms with annotated genes: connective tissue replacement involved in inflammatory response wound healing (2)
